Organism: Homo sapiens
Source: miEAA, NPInter mature

microRNAs (20):
- hsa-miR-122-3p
- hsa-miR-1278
- hsa-miR-147a
- hsa-miR-21-3p
- hsa-miR-223-3p
- hsa-miR-2355-5p
- hsa-miR-3198
- hsa-miR-372-3p
- hsa-miR-373-3p
- hsa-miR-4261
- hsa-miR-4317
- hsa-miR-485-3p
- hsa-miR-520f-3p
- hsa-miR-556-3p
- hsa-miR-562
- hsa-miR-570-3p
- hsa-miR-580-3p
- hsa-miR-664a-3p
- hsa-miR-7-1-3p
- hsa-miR-7-2-3p

microRNA set: MYOCD
